PMC10363146-41598 2023 38681 MOESM1 ESM.pdf-338-ZBED4 ZBED4
Homo sapiens, Enrichr library Rummagene transcription factors

Study: PMC10363146
Set type: gene sets mined from supplementary tables of open-access papers
Resource: https://rummagene.com/

Genes (25):
AKIRIN1 DMWD YRDC CSGALNACT2 SRSF7 BCL6B DNAJB5 PPP1R15B ZBTB21 NDEL1 ARC TGIF2 SPEN AOC2 TAF5L INKA2 ADM JOSD1 NUAK2 NFKBID KLF6 BRD1 KLF10 RELB BYSL
